RAB15
Homo sapiens, miEAA, miRTarBase mature

microRNAs (92):
- hsa-miR-10a-5p
- hsa-miR-10b-5p
- hsa-miR-1207-5p
- hsa-miR-1266-5p
- hsa-miR-1275
- hsa-miR-1292-3p
- hsa-miR-1296-3p
- hsa-miR-1343-3p
- hsa-miR-15a-5p
- hsa-miR-15b-5p
- hsa-miR-16-5p
- hsa-miR-1909-3p
- hsa-miR-194-3p
- hsa-miR-195-5p
- hsa-miR-214-3p
- hsa-miR-224-5p
- hsa-miR-29b-1-5p
- hsa-miR-3074-5p
- hsa-miR-3125
- hsa-miR-3126-5p
- hsa-miR-3127-5p
- hsa-miR-3160-5p
- hsa-miR-339-5p
- hsa-miR-3664-3p
- hsa-miR-3692-3p
- hsa-miR-376a-3p
- hsa-miR-3916
- hsa-miR-3918
- hsa-miR-424-5p
- hsa-miR-4271
- hsa-miR-4433a-3p
- hsa-miR-4447
- hsa-miR-4472
- hsa-miR-4514
- hsa-miR-4518
- hsa-miR-4525
- hsa-miR-4640-5p
- hsa-miR-4645-5p
- hsa-miR-4651
- hsa-miR-4665-5p
- hsa-miR-4673
- hsa-miR-4692
- hsa-miR-4707-5p
- hsa-miR-4716-3p
- hsa-miR-4723-5p
- hsa-miR-4725-3p
- hsa-miR-4726-5p
- hsa-miR-4755-3p
- hsa-miR-4763-3p
- hsa-miR-4768-3p
- hsa-miR-497-5p
- hsa-miR-5010-5p
- hsa-miR-504-5p
- hsa-miR-5087
- hsa-miR-5698
- hsa-miR-6077
- hsa-miR-608
- hsa-miR-6132
- hsa-miR-625-5p
- hsa-miR-6510-5p
- hsa-miR-6722-3p
- hsa-miR-6730-5p
- hsa-miR-6743-3p
- hsa-miR-6748-3p
- hsa-miR-6751-5p
- hsa-miR-6752-5p
- hsa-miR-6756-5p
- hsa-miR-6766-5p
- hsa-miR-6780b-5p
- hsa-miR-6782-5p
- hsa-miR-6783-3p
- hsa-miR-6794-5p
- hsa-miR-6798-5p
- hsa-miR-6803-5p
- hsa-miR-6808-5p
- hsa-miR-6835-5p
- hsa-miR-6836-5p
- hsa-miR-6838-5p
- hsa-miR-6842-5p
- hsa-miR-6859-5p
- hsa-miR-6870-5p
- hsa-miR-6875-5p
- hsa-miR-6885-3p
- hsa-miR-6893-5p
- hsa-miR-6895-5p
- hsa-miR-7110-5p
- hsa-miR-7111-5p
- hsa-miR-7152-5p
- hsa-miR-766-5p
- hsa-miR-7845-5p
- hsa-miR-92a-2-5p
- hsa-miR-940
